# positive regulation of arp2/3 complex-mediated actin nucleation

Organism: Homo sapiens
Source: Harmonizome dataset GO Biological Process Annotations
Set type: biological process
Association: gene-biological process associations from curated gene annotations
Measurement: association by literature curation

Any process that activates or increases the frequency, rate or extent of Arp2/3 complex-mediated actin nucleation. (Gene Ontology, GO_2000601)

Genes (7):
- CYFIP1 (cytoplasmic FMR1 interacting protein 1)
- NCKAP1 (NCK associated protein 1)
- WASF1 (WASP family member 1)
- BRK1 (BRICK1 subunit of SCAR/WAVE actin nucleating complex)
- WASL (WASP like actin nucleation promoting factor)
- ABI2 (abl interactor 2)
- WAS (WASP actin nucleation promoting factor)

Link: http://amigo.geneontology.org/amigo/term/GO:2000601
